KRT17
Homo sapiens, Harmonizome dataset Pathway Commons Protein-Protein Interactions

keratin 17, type I. This gene encodes the type I intermediate filament chain keratin 17, expressed in nail bed, hair follicle, sebaceous glands, and other epidermal appendages. Mutations in this gene lead to Jackson-Lawler type pachyonychia congenita and steatocystoma multiplex. [provided by RefSeq, Aug 2008] (NCBI Entrez Gene Database, 3872)

Link: http://www.ncbi.nlm.nih.gov/gene/3872
Set type: interacting protein
Association: protein-protein associations from low-throughput or high-throughput protein-protein interaction data
Measurement: association by data aggregation

Genes (915):
AAK1, ABCD3, ABLIM1, ABLIM3, ACACA, ACADM, ACOT8, ACOX1, ACTA2, ACTB, ACTBL2, ACTC1, ACTG1, ACTG2, ACTL6A, ACTN1, ACTN2, ACTN3, ACTN4, ACTR2, ACTR3, AGL, AGO1, AGO2, AGRN,
AHCY, AHNAK, AIFM1, AIMP1, AIMP2, ALB, ALDH16A1, ALDH2, ALDH3A2, ALDH9A1, ALDOC, ALYREF, AMPD1, ANK2, ANKRD18A, ANP32A, ANXA1, ANXA2, ANXA4, ANXA6, ANXA7, AP2A1, AP2B1, AP2M1, AP2S1,
APC, APOB, APOBEC3B, ARF1, ARFGEF2, ARG1, ARPC1A, ARPC2, ARPC3, ARPC4, ARPC5, ASAH1, ATAD3A, ATG3, ATG4B, ATG7, ATP2A2, ATP5F1A, ATP5F1B, ATP5F1C, ATP5MG, ATP5PO, ATXN10, AURKA, AURKB,
AZI2, BANK1, BCAP31, BCAR1, BCAR3, BCKDHA, BCLAF1, BMP2K, BRIX1, BUB3, C18orf32, C1QBP, CACNA1S, CAD, CALCOCO2, CALM1, CALML3, CALML5, CALR, CAMK1D, CAMK2D, CAMK2G, CAMKK2, CANX, CAPRIN1,
CAPZB, CARM1, CAT, CAV1, CAVIN1, CBL, CBLB, CBR1, CBR3, CCDC14, CCDC85B, CCM2L, CCNT1, CCT2, CCT3, CCT4, CCT6A, CCT7, CCT8, CD59, CDC5L, CDCP1, CDK1, CDK3, CDK4,
CEP250, CFL1, CFL2, CFTR, CHLSN, CHMP2A, CIRBP, CKAP4, CLIC1, CLTC, CLTCL1, COL8A1, COPA, COPB1, COPB2, COPE, COPS5, CORO1B, CORO1C, COXFA4, CPS1, CPSF6, CRK, CRKL, CRYZ,
CSE1L, CSNK2A1, CSTB, CTNNA1, CTNND1, CTPS1, CTSA, CTSD, CTTN, CUL3, CYP2C8, CYP4Z2P, DAPK3, DARS1, DAZAP1, DBN1, DCD, DDB1, DDOST, DDR1, DDX1, DDX17, DDX20, DDX21, DDX39B,
DDX3X, DDX5, DDX6, DES, DGAT2L7P, DHX15, DHX30, DHX9, DLAT, DLD, DLST, DNAJA1, DNAJA2, DNAJA3, DNAJB1, DNAJC10, DNAJC13, DOK1, DSC1, DSC2, DSG1, DSP, DST, DUT, DYNC1H1,
DYNC1I2, DYNC1LI1, DYNC1LI2, DYNLL1, ECH1, ECPAS, EEA1, EEF1A1, EEF1A2, EEF1B2, EEF1D, EEF1G, EEF2, EFNB1, EFTUD2, EGFR, EIF2B3, EIF3A, EIF3B, EIF3C, EIF3D, EIF3E, EIF3F, EIF3G, EIF3H,
EIF3I, EIF3L, EIF4A1, EIF4A3, EIF4G1, EIF5A, EIF5A2, ELAVL1, ENO1, ENO2, EPDR1, EPHA2, EPHB4, EPPK1, EPRS1, EPS15, ERBB2, EWSR1, EXOSC10, EXOSC9, EZR, F7, FAM120A, FAM91A1, FASN,
FASTKD4, FBXO22, FER, FHL2, FLCN, FLG, FLG2, FLII, FLNA, FLNB, FNIP1, FSCN1, FTSJ3, FUS, G3BP1, GABARAP, GABARAPL1, GABARAPL2, GAK, GANAB, GAPDH, GART, GCN1, GEMIN4, GEMIN5,
GFAP, GMFB, GNL3, GOLGA2, GOLGB1, GPC6, GPRC5A, GRB2, GRWD1, GSK3A, GSK3B, GSN, GSTM1, GSTM3, GSTP1, GTF2I, GYG1, GYS1, H1-0, H1-1, H1-10, H1-2, H1-3, H1-4, H1-6,
H2AC13, H2AC19, H2AC4, H2AX, H2BC13, H2BC21, H2BC5, H2BC7, H2BC9, H3C2, H4C6, HACD3, HADHA, HADHB, HDAC1, HDAC6, HEBP1, HMGB1, HMGCS2, HNRNPA1, HNRNPA2B1, HNRNPA3, HNRNPAB, HNRNPC, HNRNPD,
HNRNPDL, HNRNPF, HNRNPH1, HNRNPH2, HNRNPH3, HNRNPK, HNRNPL, HNRNPM, HNRNPR, HNRNPU, HNRNPUL1, HNRNPUL2, HPRT1, HRNR, HSD17B10, HSD17B4, HSP90AA1, HSP90AA2P, HSP90AB1, HSP90B1, HSPA1B, HSPA1L, HSPA4, HSPA5, HSPA6,
HSPA7, HSPA8, HSPA9, HSPB1, HSPD1, HSPE1, HSPH1, HTATSF1, HTRA1, IARS1, IDS, IGF2BP1, IGF2BP3, IGHG2, IGHM, IGKV1-5, IKBKE, IKBKG, ILF2, ILF3, IMPDH2, INPPL1, IPO5, IPO7, IQCB1,
IQGAP1, ITGB4, ITPR3, JUP, KARS1, KBTBD6, KDM1A, KEAP1, KHSRP, KLB, KPNA1, KPNB1, KRT1, KRT10, KRT13, KRT14, KRT15, KRT16, KRT18, KRT19, KRT2, KRT24, KRT3, KRT4, KRT5,
KRT6A, KRT6B, KRT6C, KRT7, KRT72, KRT73, KRT75, KRT76, KRT77, KRT78, KRT8, KRT80, KRT82, KRT9, KTN1, KYAT3, LAMB2, LARP1, LARP4B, LARS1, LDHA, LETM2, LGALS3BP, LGALS7B, LGMN,
LIMA1, LMNA, LMO7, LRRC59, LRRFIP2, LSM2, LUC7L2, LUZP1, LYAR, LYZ, MAP1B, MAP3K11, MAPK14, MAPK8, MARK1, MARK2, MARK3, MARK4, MARS1, MATR3, MCM3, MCM5, MDH2, MDM2, MDN1,
MELK, MET, MIF, MLEC, MOV10, MPRIP, MRE11, MSH6, MTHFD1, MTREX, MVP, MYBBP1A, MYH10, MYH11, MYH13, MYH14, MYH2, MYH3, MYH7, MYH9, MYL12A, MYL3, MYL6, MYLK2, MYO18A,
MYO1A, MYO1B, MYO1C, MYO3B, MYO6, NACA, NAP1L1, NAT10, NBR1, NCOA7, NEDD4, NEK9, NEXN, NIF3L1, NIP7, NIPSNAP1, NIPSNAP2, NME1, NONO, NOP2, NPM1, NQO2, NSMAF, NSUN2, NUAK1,
NUCLEOLIN, NUDT1, NUDT21, NUMA1, NUP210, NUP214, NUP88, NXF1, PA2G4, PABPC1, PABPC4, PABPN1, PAICS, PAWR, PCBD1, PCBP1, PCBP2, PCMT1, PDCD6, PDHB, PDIA3, PDIA4, PDIA6, PDLIM7, PDPK1,
PEX19, PFKP, PFN1, PFN2, PGAM2, PGK1, PHB1, PHGDH, PHLPP1, PIGK, PIK3R2, PIM1, PIP, PKM, PKN1, PKN2, PKP1, PKP2, PLEC, PLOD1, PLOD3, PLS3, POF1B, POLR1A, POLR1C,
POLR2A, PPIA, PPL, PPP1CB, PPP1R12A, PPP1R9B, PPP2CA, PPP2R1A, PPP2R2B, PPP3CA, PPP6R3, PRDX1, PRDX2, PRDX3, PRDX4, PRDX6, PRKAA1, PRKAA2, PRKAB1, PRKAB2, PRKACA, PRKAG1, PRKAG2, PRKCA, PRKCD,
PRKCI, PRKCSH, PRKDC, PRMT1, PRMT5, PRPF19, PRPF38B, PRPF39, PRPF4, PRPF6, PRPF8, PRPH, PRRC2C, PSMA2, PSMA4, PSMA6, PSMA7, PSMB1, PSMB2, PSMB4, PSMB5, PSMC1, PSMC2, PSMC3, PSMC4,
PSMC5, PSMC6, PSMD1, PSMD11, PSMD12, PSMD13, PSMD2, PSMD3, PSMD4, PTBP1, PTK2, PTK2B, PTPN11, PUF60, PWP1, PXN, QARS, QPCT, RAB15, RAB1A, RAB33B, RAB39A, RAB7A, RACGAP1, RACK1,
RAD50, RAI14, RALY, RAN, RANBP2, RANBP6, RANGAP1, RARS1, RBBP4, RBBP6, RBBP7, RBM14, RBM34, RBM39, RBMX, RBMXL2, RCBTB1, RCC2, RCN2, RDX, RO60, RPL10, RPL10A, RPL10L, RPL11,
RPL12, RPL13, RPL13A, RPL14, RPL15, RPL17, RPL18, RPL18A, RPL19, RPL21, RPL22, RPL23, RPL23A, RPL24, RPL26, RPL27, RPL27A, RPL3, RPL30, RPL31, RPL35A, RPL36, RPL37A, RPL4, RPL5,
RPL6, RPL7, RPL7A, RPL8, RPLP0, RPLP1, RPLP2, RPN1, RPN2, RPS10, RPS11, RPS12, RPS13, RPS14, RPS15A, RPS16, RPS17, RPS18, RPS19, RPS2, RPS20, RPS21, RPS23, RPS24, RPS25,
RPS26, RPS27, RPS28, RPS29, RPS3, RPS3A, RPS4X, RPS5, RPS6, RPS6KA1, RPS6KA3, RPS6KA4, RPS6KA6, RPS7, RPS8, RPS9, RPSA, RPTN, RRBP1, RSL1D1, RTCB, RUVBL1, RUVBL2, S100A11, S100A16,
S100A6, S100A8, S100A9, SACK1H, SAFB2, SAMHD1, SCIN, SDHA, SDHB, SEC23A, SEC24A, SEC24B, SEC24C, SERBP1, SERPINB12, SERPINB13, SERPINB2, SERPINB3, SERPINB4, SERPINH1, SF3A1, SF3B1, SF3B2, SF3B3, SF3B4,
SFN, SFPQ, SGPL1, SHC1, SHMT2, SIK2, SIK3, SLC25A3, SLC25A4, SLC25A5, SLC3A2, SMARCA4, SMARCA5, SMC2, SMC4, SMU1, SNAPIN, SNRNP200, SNRNP40, SNRNP70, SNRPA1, SNRPB, SNRPB2, SNRPC, SNRPD1,
SNRPD2, SNRPD3, SNRPE, SNRPG, SOS1, SPECC1, SPECC1L, SPR, SPTAN1, SPTBN1, SQSTM1, SRP14, SRP9, SRPK1, SRRT, SRSF1, SRSF10, SRSF3, SRSF5, SRSF7, SSB, SSBP1, SSR4, STAT3, STAU1,
STBD1, STK10, STK3, STK33, STK4, STRAP, SUB1, SUMO2, SUPT16H, SURF4, SVIL, SYK, SYNCRIP, SYNPO, TAF15, TAGLN2, TANK, TAOK2, TBC1D2B, TBK1, TBKBP1, TCP1, TENM3, TEX10, TF,
TFAP2A, TFG, TGIF2LY, TGM1, TGM3, THOC2, THRAP3, TIA1, TIAL1, TIMM50, TMED10, TMED2, TMED9, TMEM160, TMOD3, TNIK, TNK1, TNK2, TNPO1, TNRC6B, TOP1, TP53BP1, TPM1, TPM2, TPR,
TRA2A, TRAP1, TRIM21, TRIM28, TRIM29, TSC2, TTN, TUBA1A, TUBA1B, TUBA1C, TUBA4A, TUBB, TUBB1, TUBB2A, TUBB3, TUBB4B, TUFM, TUT1, TXN, U2AF2, U2SURP, UACA, UBA52, UBASH3B, UBB,
UBC, UCHL1, UGDH, ULK3, UPF1, USP1, USP4, USP42, UTRN, VASP, VAV2, VAV3, VCP, VDAC2, VIM, VTN, WBP2, WDR1, WDR11, WDR45B, WDR48, WDR77, WNK4, XPO1, XPOT,
XRCC6, XRN2, YAE1, YBEY, YBX1, YES1, YTHDC2, YWHAB, YWHAE, YWHAG, YWHAH, YWHAQ, YWHAZ, ZDHHC17, ZNF326
